# D-amino acid catabolic process

Organism: Canis lupus familiaris
Source: Gene Ontology annotations
Aspect: biological process
Evidence codes: IBA biological aspect of ancestor; IEA electronic annotation

The chemical reactions and pathways resulting in the breakdown of D-amino acids, the D-enantiomers of amino acids.

Genes annotated directly (2):
- DAO (D-amino acid oxidase): involved in, IEA
- DDO (D-aspartate oxidase): involved in, IEA; IBA

Identifier: GO:0019478
Synonyms: D-amino acid breakdown; D-amino acid catabolism; D-amino acid degradation
Parent terms: is a amino acid catabolic process; is a non-proteinogenic amino acid catabolic process
Child terms with annotated genes: D-serine catabolic process (1); D-alanine catabolic process (1)
